Disease: glycogen storage disease XV
Species: Drosophila melanogaster
Database: Alliance of Genome Resources disease annotations
Description: A glycogen storage disease characterized by muscle weakness and cardiac abnormalities caused and has material basis in mutation in the GYG1 gene that encodes glycogenin-1.
Identifier: DOID:0050579
Synonyms: glycogenin deficiency; glycogen storage disease 15; glycogen storage disease type XV; glycogen storage disease with severe cardiomyopathy due to glycogenin deficiency; GSD15; GSD XV
Parent terms: is a autosomal recessive disease; is a glycogen storage disease
Evidence codes: IEA electronic annotation

Associated genes (1):
- Gyg (Glycogenin): implicated via orthology, IEA based on GYG1 (Hsa), Gyg1 (Mmu)
